# Advanced Renal Cell Carcinoma

Organism: Homo sapiens
Source: Harmonizome dataset DisGeNET Gene-Disease Associations
Set type: disease
Association: gene-disease associations curated from genetic association studies
Measurement: genetic association by data aggregation from genome-wide association and other genetic association studies

Genes (26):
BSG, RPL17-C18orf32, PDCD1, FLT1, MYC, RIOX2, VHL, KDR, ACVRL1, BRD4, CD274, SMUG1, RPL17, CXCL8, SELE, IL6, CSF2, EGFR, STAT1, VEGFA, MTOR, TNF, CTLA4, SPATA2, IL2,
SNCA

Link: https://www.disgenet.org/browser/0/1/0/C4727069
